Disease: Hypsarrhythmia
Species: Homo sapiens
Database: DisGeNET, all sources
UMLS: C0684276
Class: Finding

Score 0.3 or more (6):
CRH, HSD17B4, POMC, TSC1, TSC2, UPB1

Score 0.1 to 0.3 (146):
AARS1, ASNS, ATP6V1A, KIF1A, CACNA1A, CACNA1B, CACNA1E, CLTC, DNM1, EEF1A2, FGF12, GABRB1, GABRB2, GABRG2, GCK, GNAO1, GRIK2, GRIN2B, GRIN2D, HCFC1, HMGCL, HNMT, NDST1, INS, PDX1,
KCNA1, KCNA2, KCNB1, KCNJ11, KCNQ2, NEUROD2, NF1, NTRK2, PIGA, PIGC, PPP3CA, PTS, CLIP1, SARS1, SCN2A, SCN3A, SCN8A, ST3GAL3, SLC1A2, SPTAN1, CDKL5, STXBP1, ABCC8, TGFB1, SLC35A2,
EZR, YWHAG, EPM2A, AIMP2, TUSC3, AP3B2, PRSS12, CASK, CRADD, SYNGAP1, SYNJ1, PIGQ, AIMP1, ZNHIT3, PLAA, NRXN1, MED23, MED17, TECR, GABBR2, ALG3, WARS2, ARFGEF2, CNPY3, KDM5B,
MAN1B1, PNKP, DOLK, CNKSR2, TRAK1, TNIK, PLCB1, WASHC4, SZT2, FRRS1L, PARS2, NECAP1, SETBP1, CNTNAP2, PHGDH, HIBCH, CYFIP2, DCPS, SLC45A1, TRAPPC12, IER3IP1, CRBN, PIGP, RSRC1, ACTL6B,
WWOX, CC2D1A, NSUN2, LINS1, IARS2, CCDC88A, ERMARD, FMN2, MFF, FERRY3, RALGAPB, GUF1, SLC39A8, IRF2BPL, ARV1, MBOAT7, ROGDI, SRD5A3, SLC25A22, FBXO31, ALG13, UBA5, ZC3H14, DHDDS, PGAP1,
EDC3, LMAN2L, TRIM8, MED25, TRAPPC9, ATAD1, ALG2, DOCK7, TIMM50, NUS1, METTL23, GLYCTK, B3GALNT2, SIK1, ARX, PHACTR1, PIGW, SLC13A5, KCNT2, HCN1, NHLRC1
